Disease: familial focal epilepsy with variable foci 3
Species: Danio rerio
Database: Alliance of Genome Resources disease annotations
Description: A familial focal epilepsy with variable foci that has material basis in heterozygous mutation in the NPRL3 gene on chromosome 16p13.
Identifier: DOID:0081423
Synonyms: FFEVF3; NPRL3-related condition
Parent terms: is a familial focal epilepsy with variable foci
Evidence codes: IEA electronic annotation

Associated genes (1):
- nprl3 (NPR3-like, GATOR1 complex subunit): implicated via orthology, IEA based on NPRL3 (Hsa), Nprl3 (Dme)
